Transcription factor: SPL14 (AT1G20980)
Species: Arabidopsis thaliana
Database: AGRIS AtRegNet

DAP-seq targets, PMID 27203113 (2261):
PUP17, AT5G10695, TIM8, AT5G55560, SOS2, PAP11, AT2G18150, AT1G09010, AT3G61700, AT3G20350, bZIP6, AT2G35615, XTH25, AT5G64100, ACS12, AT3G45490, AT5G66960, CYP705A3, TPPB, TIP2;3, OFP12, AT5G07625, MYB68, AT5G59690, MYB72,
AT5G67050, AT2G28810, RS40, PDE337, AT5G19257, CAT7, AT3G61825, AT1G55380, AT3G61610, AT5G52882, TRFL7, AT1G29965, AT3G55550, AT5G52580, AT-HF, AT1G44120, AT5G08565, HB28, HA4, AGT2, AT3G22750, Phox4, RLP32, APL, UMAMIT31,
AT1G77750, AT4G27875, ENODL4, J2, AT4G30790, ERF2, AT3G45070, AT5G57340, AT1G65560, PYL7, AT2G31005, BIOF, AT4G24025, AT2G03550, AT1G71410, AT3G63095, AT2G42290, FIB, AT1G23580, AT5G52780, PPOX, RCAR1, AT2G43310, AHP4, AT3G45252,
AT3G11385, DEG3, AT4G17080, ACA4, AT1G03830, AT5G12190, MIM, CDL1, AT4G29610, AT4G27510, GILT, AT4G37100, AT2G07687, WRKY42, AT5G20740, AT2G22530, DI21, AT3G52480, OSB4, MBF1C, AT1G79130, AT1G75460, GASA1, AT4G28085, VEL1,
MIR169b, AT5G06670, SMZ, PAL1, AT2G28680, AT1G78990, AT1G12423, AT5G25045, AT2G36410, AT2G44380, AT3G19680, AT1G21340, NRT2.6, AT3G52210, AT3G56330, MP, AT4G39230, AT4G35510, P1R1, AT2G38920, AT5G55780, ABCB7, AT3G31005, PUB26, AT4G30820,
MIR162b, AT5G38200, MAKR2, AT1G77910, RAP, AT5G57535, AT1G31300, AT1G75388, AT5G66740, AT1G75580, AT2G30160, COL5, GLTP1, PLP4, ACR4, AT1G33470, ATG6, AT2G42760, MAKR3, AT2G34060, AT3G61571, BAM3, AT3G18950, AT5G62200, AT4G40000,
AT4G18540, AT5G37476, VIN3, AT1G19480, AT1G72410, MAX2, PPAN, AT5G46160, AT1G43245, AT1G79510, BCA4, AT1G42480, AT1G21475, AT2G45610, DFL1, AT1G13448, AT4G04692, CYP705A9, FRO3, p24delta5, AT1G25422, AT1G77270, AT3G02290, MTM2, AVA-P1,
AT3G46382, AT4G22770, FLP1, ECT8, AT1G10020, AT3G09505, EXPA9, AT1G67820, SPDS3, AT5G44255, AT2G16594, PRA1.G1, AT3G45910, CYP707A2, AT2G43871, AT5G19640, PAR1, EMB2756, LBD38, AT1G26470, AT1G22100, AT1G61093, AOC3, AT3G02125, GATA4,
AT1G49520, AT4G38870, CYP97A3, AT4G40011, ROXY1, AT4G16430, STY2, AT5G18600, SEC61 BETA, MES6, AT3G57780, AT3G15115, APG1, PUP2, PERK7, SDG29, LBD2, AT2G42955, CLE40, AT5G10020, AT1G27090, YUC6, MIR172a, AT5G45910, AT1G13360,
PIN4, DCL4, AT2G17442, AT3G51360, EMB1873, GH9A1, AT1G68820, CYP71A21, AT3G11740, PLAT1, AT5G01215, AT2G32220, AT2G30230, UNE1, AT1G06090, AT2G16660, ZIP5, AT4G27250, MIR319b, AT1G49750, YUC11, AT1G22030, ALPHA DOX2, AT3G49550, AT4G00780,
AT5G51520, GPAT3, TOP1BETA, AT3G06520, AT1G67910, GCR1, AT4G23540, LHB1B1, RACK1C_AT, AT1G76590, AT4G03410, DLAH, AT5G52450, SAG29, DAZ2, APL3, IAA15, ASN1, MIR397b, ACBP5, AT4G36180, AT1G75490, GA3OX1, AT2G04300, AT4G16670,
AT1G76960, ARF1A1C, TAF4B, ATSAC1B, bZIP44, AT4G12270, AT3G60300, THAS1, AT3G52270, AT3G25610, DIN4, MC2, AT3G14395, AT3G50400, AT2G23067, AT4G15061, AT1G66553, AT1G76600, AT2G44670, SBT4.13, AT2G30760, AT1G49350, AT1G76620, LAS, CAF1b,
AT1G54355, AT3G47180, AT1G14330, BGAL12, AT2G22620, AT2G03667, B70, AT3G48298, AT1G69470, AT3G42431, AT5G28487, AT5G55440, AT1G33500, AT3G28370, AT5G56370, AT1G54220, AT1G60010, AT4G00305, LEA7, RL3, AT5G19110, MLO1, SR1, AT3G61490, BLH2,
AT5G64855, AT2G19825, ERD5, AT3G05170, HB21, HB40, AT2G41550, ATH9, KAN, DGK7, AT4G15755, CPL1, AT1G79420, AT1G68470, AT1G47980, AT5G54040, CYCD3;3, AT5G45180, NF-YB13, CAX3, DOX1, AT2G27770, TIM23-3, AT1G31270, AT5G04840,
PLAT3, AT4G17940, AT3G16280, STN7, AT3G09030, AT4G04120, TIP, AT4G16560, AT5G12010, PIRL1, AT1G68400, AT1G68980, AT3G58570, AT5G46600, AT4G26055, AT4G05095, AT5G59000, AT1G67148, AT1G56150, UGT71C3, AT5G51500, AT5G03250, AT2G16367, AT3G07260, UBC18,
AT1G19310, EDF3, MRN1, GL2, MIR398c, AT3G06145, CRK20, CPK6, PLL3, HEC3, AT1G76050, AT2G40500, AT5G66010, GLIP7, AT3G60680, AT5G10830, YAB2, AT1G10980, RING, GulLO3, Tic20-II, AT2G47210, AT1G49570, AT4G19720, GLIP2,
AT2G37290, AT5G56480, AT1G60070, AT1G78040, AT2G12083, AT5G67290, AT3G59850, AT2G34360, AT2G41960, GPX1, AT3G26742, PLL2, AT1G62270, ATCHX13, UBP13, bZIP42, AT5G38910, KRP6, ASL1, AT1G23390, AT2G07806, AT2G17280, NAGK, AT5G46820, SDG11,
AT5G22550, AT5G20940, AT3G17050, IRX12, AT5G19165, MSL3, AT4G05150, OPT9, SYN1, AT1G26190, RBOHA, AT2G28085, AT3G58130, AT1G56670, AT5G54067, AT5G51490, RKL1, AT1G75000, AT3G10610, ABCC14, AT2G22795, AT5G66720, ESL1, AT3G51870, CSLC6,
AT2G44530, PGL1, AT4G01400, AT3G22060, AT1G73580, NRT2.7, AT4G26120, AT3G06019, AT1G66260, MAF3, ZW2, CKX1, AT4G04960, AT5G65340, ALPHA-SNAP1, HSK, AT1G26140, ENGase85A, LUL3, AT5G22470, LCR69, MYB14, STI, AT2G20920, AT3G61900,
HA1, AT4G21970, AT3G28010, LSH10, ATSYTF, AT1G63340, HAP2, AT1G10990, AT4G27900, AT4G34760, HB53, MIR168b, AT3G04970, FTSH1, AT5G51930, AT4G36790, MEE39, ROPGAP3, RK2, AT3G52440, AT5G07260, AT1G23965, FRS9, SOT18, AT5G56670,
TPPC, AT4G12290, AT4G38280, EXPA6, AT3G22937, AT3G16180, AT5G25420, AT2G35450, ETR2, AT1G50380, AT2G34990, UBP14, REP, AT3G50610, PDF1.4, AT1G68570, RABE1b, EXL3, CLL2, AT1G67105, AT1G56320, AT5G49334, AT4G30975, AT5G01732, AT4G13110,
UMAMIT41, LARP6c, AT1G24485, SD3, JAR1, PAB6, AT3G52870, AT2G27420, AT2G43480, AT1G03320, RPS10, CER3, NRAMP6, ABCF2, AT3G57030, VAMP725, AT2G33010, EXO70H7, AT4G08602, AT1G53180, AT2G42150, AT5G23700, AT3G05770, AT3G62180, ORP4A,
AT4G24780, AT1G06650, AT3G44035, CYP715A1, WNK9, AT5G57410, CYP71B25, AT1G63850, AT5G45350, AT1G21540, AT1G35760, AT2G44300, FBS3, AT2G03810, AT4G14905, RDUF1, RAN-1, AT4G27720, AT3G50150, AT3G04050, AT3G33058, GRP16, AT1G36060, AT1G73875, MPL1,
AT5G22840, AT4G22650, SUP, AT2G19806, AT1G68220, AT3G15935, AT3G29120, AT5G45950, ADF5, MDAR1, TTL1, FAF3, AT5G47510, AT2G15000, AT3G01085, EDA8, AT2G44940, AT1G70020, AT2G33350, AT4G29600, EXPA12, AT1G65481, AGL46, AT1G62333, AT1G71430,
AT5G40910, AT1G62780, AT3G17060, BRXL4, KCS19, ANNAT3, CCR1, AT3G54780, AT3G29636, AT3G41979, AT3G02910, AT1G22570, AT1G16320, AT1G19390, AT2G31290, PGP10, AT5G42203, CLE26, BRCC36A, AT1G65483, AT5G65370, GATL3, AT1G74070, TRP1, AT3G51540,
AT2G04100, WRKY65, LSH8, AT4G33780, AT2G05510, AT5G51410, TPS10, AT2G30310, CYP716A1, AT5G62910, AT1G63300, AT1G48070, AT3G10760, AT3G42590, RLP18, AT3G27050, RR21, AT3G24690, MC4, HAP8, SK18, AT1G66760, AT1G56140, SIB1, RD26,
AT1G29360, CKX3, LSH3, AT5G05600, UMAMIT32, ZFP1, SCL33, AT3G12830, AT1G55964, AT1G02813, NAC010, FH3, AT1G09480, AT5G22860, RUP2, AT5G27603, AT2G01275, NADP-ME1, AT4G16745, AT1G14430, CH1, BRU6, AT5G04460, LCR68, AT2G44030,
AT4G13050, WRKY62, AT2G19980, PLDP2, GDU1, ABCI21, AT5G02140, YUC10, HRS1, AT5G25850, AT1G14600, SAD1, AT5G50090, AT1G28640, SYN2, AT2G36580, CLE12, AT5G37870, AT2G36210, APRL6, GT72B1, AT5G47070, AT2G37600, AT4G32870, MOT1,
PIN5, AT3G43880, AT4G36850, TPS02, AGL33, AT4G24920, AT1G75050, ELF7, AT1G66810, FD, FLR1, NPR1, ZIP3, AT3G14240, ATECP31, NIG, AT2G44070, AT3G62725, AT3G61290, ZFP5, AT5G21960, AT3G42798, G6PD6, AP1, AT1G54575,
AT5G17100, AT1G48640, CKS, SDR2, AT2G34350, MEE3, AT5G58530, AT5G11760, AT5G56850, AT4G33945, AT5G55855, AT2G45220, RAP2.1, WIP3, AT3G09580, SS3, AT1G31080, MCC1, AT2G36030, AT4G25585, AT1G19840, AT3G04980, mMDH1, LFY, ESP,
AT2G17050, AT1G70782, AT4G23760, AT1G04280, RAD23A, ETC1, FIB4, MYB64, AT5G64735, AT1G19540, HOS3-1, AT5G45210, AT5G65660, CYP71B21, GIP1, AT2G05171, AT3G13898, AT3G29660, NHX2, BGAL11, BRG2, NPC3, AT1G35535, STL2P, GRP5,
AT2G17525, AT1G78030, NHX8, AT5G26350, AT3G22800, AT1G63140, ERF14, AT5G49130, AGF2, ARR4, AT2G04200, AT4G32800, AT3G49220, AT5G46720, BGLU36, AT1G29720, TIM44-2, AT3G33572, LYM3, GL3, AT1G15430, HISN6B, ATBFRUCT1, AT1G75730, SOB5,
TO2, GDI, AT3G15604, EIN2, AT1G12938, AT3G43826, AT3G42850, HIT1, CBF4, FUT3, TIL2, AT2G28920, CRK34, AT2G24400, AT4G13710, AT1G48780, AT5G53260, AT4G33060, ASL9, RP1, AT4G04940, AT3G02890, AT1G26916, AT4G15700, AT2G10589,
MAF4, AT2G31345, ABCG19, FRD3, AT4G22980, FAF4, LOX5, PLA-I{beta]2, CYP76C2, scpl47, AT1G29850, AT5G24200, SIK1, CRC, AT3G45940, HYD1, AT1G22060, BHLH101, HHP4, AT1G01710, AT5G40810, AT3G30841, Pnsl5, BXL1, ABCG22,
AT4G31430, LBD15, ABCB22, AT1G55260, AT1G14730, SPL8, AT4G30450, AT2G28710, AT3G57980, ALMT1, AT5G01740, NAC100, AT5G17233, SPIK, AT1G23200, TPS03, AT5G52980, AT1G48890, ZIP8, OFP18, AT3G62840, AT3G21940, AT2G43470, SUVH6, PHYD,
AT3G06130, AT3G57540, AT4G13495, EML4, CSLB04, HAI2, AT1G47606, LHT1, AT1G06645, AT5G28662, AT4G20800, CHX6A, HB51, AT4G11860, AT5G04970, EXO70H3, DSEL, AT5G50450, AT5G63180, AT1G30320, AT3G12410, AT5G38250, HIPP20, RIC3, AT5G47020,
AT1G80450, AT3G10590, GSL11, AT2G40440, AT3G05858, AT1G23440, AT2G16790, AT5G65000, SKS2, pPLAIIIbeta, AT3G33570, AT5G10120, AT5G37840, AT1G45165, AT3G28500, AT3G05727, ASPG1, TPPD, AT2G25305, AT4G33080, AIG1, SPL11, AT5G18420, CAO, AT3G27570,
AG, PBS2, GATL7, AT3G51410, AT3G10912, AT1G32420, GH9B17, AT1G28030, AT5G22100, PIN6, GolS4, AT3G29560, AT2G30985, AT3G46540, AT5G10710, AT5G25050, AT2G22320, SULTR4;2, AT4G17370, AT4G19130, SAUR36, TTL3, AMT1;3, AT4G18650, AT2G18570,
PR5K, CPN10, AT4G12432, AT1G30720, AT1G05280, MYB15, AT3G47830, ABCC10, AT4G15730, AT3G07340, PRP4, TEM1, AT4G30570, AT5G62770, SHA, AT5G04170, AT2G36355, AT3G03290, AT3G48550, RSL1, XTH7, RABA4B, CPL3, AT4G25160, LHCB2.1,
AT5G26060, AT1G77640, THO5, ABCC5, AT1G19260, AT3G32904, PEN3, IPT7, EPR1, AT4G22485, AT3G55780, AT4G27560, BAM1, AT5G16350, CNGC17, AT2G14700, AT4G10510, AT3G58450, YLS2, AT1G77800, STP14, AT3G52950, AT1G68140, AGO5, AT4G37235,
AT5G59210, Hsp70b, TT10, AT4G15670, MYA2, AT1G27752, AT3G15240, AT5G28760, DMP2, CYP71A22, AT4G14820, AT4G24015, AT3G51440, SBT1.3, KCS8, AT5G02850, AT3G09960, AT5G10560, HB-2, AT2G24510, AT1G72490, FEZ, ESM1, AT1G48960, AT5G48430,
PLC1, AT1G70100, ASG7, ELI3-2, TRM23, MYB86, SEC5B, PGP1, AT4G24140, AT5G11720, AT1G04590, AT3G15960, ATS1, AT5G67140, AT5G60000, WRKY11, BKI1, AT5G56990, AT3G30705, sks14, CHX11, AT2G32520, SBT3.5, MSRA5, AT4G17670,
BGLU11, ESE2, AT1G68390, AT3G60690, AT5G39090, AT1G10640, RAB18, AT3G24750, AT1G61660, AT4G33810, AT3G16650, BLH4, AT5G52355, AT4G00990, AT1G23205, AT3G57770, UCN, AT3G19320, AT5G49465, AT4G20320, AT2G07699, AT1G06135, BAP1, ACD32.1, AT1G03730,
ATSPS4F, ARF8, ABCA12, MKK10, AT5G36090, AT2G19200, AT3G12835, SWEET17, NAC102, AT4G38225, MRB1, AT1G01450, AT3G18800, AT1G05205, AT5G27870, AT5G22320, HDG8, AT4G15390, AT4G15660, VSR2, AT4G16810, AT5G48770, AT1G64700, TUB7, AT3G16510,
OFP15, AT2G43150, AT1G64405, AT1G06990, HSF3, AT2G34510, OPS, AT1G63870, BG1, SIEL, AT3G52527, CNGC15, JMJ18, MYBR1, UGT73B3, AT5G62280, NIA2, AT5G38850, MKK9, AT2G22345, AT1G79470, IPT5, CRTISO, ATHM3, ATM,
IQD25, GR, AtSPO22, HAI3, DREB1A, MAPKKK13, DJ1A, AT3G27900, HCC1, AT3G56408, GSTF2, MLO9, LSH7, MES19, CCB3, AT5G42700, AT1G56345, AT1G33840, EMB3123, AT2G44798, WR3, EMB3012, AT1G12211, AT5G62580, AT2G02148,
RAV2, PIRL6, AT5G43410, AT3G53630, RBP47C, AT2G46140, ZAC, AT4G36090, OPT5, AT3G49051, SUT4, AT4G01897, PTAC16, CNGC8, AT1G49475, ECB2, WOX12, WRKY33, AT4G13505, TET9, AT4G00124, AT3G21933, AT3G05160, LUL2, AT3G48346,
AT3G30122, AT3G57850, PRP3, GASA6, AT5G03310, TPR14, MYB80, AT3G49210, PPCK1, AT2G26135, AT3G58770, GH3.9, MEE29, HESO1, AT1G77765, AT3G54680, CIPK22, CHX21, AT3G21295, AT1G07850, AT2G25420, MYB121, AT2G03955, AT3G04010, AT2G38152,
AT1G64385, AT3G03670, AT4G10070, AT1G52630, NCS1, NRT2.3, AGO9, AT1G80440, AT4G10140, AT3G60540, UGT78D2, AT5G52055, ERD1, AT4G13780, AT3G59630, OPR1, AT1G03022, cPT5, AT3G25990, GIS, PP2A-2, AT4G18282, AT4G26020, PUB25, BBX12,
AT1G31335, AT5G52050, AT5G19880, AT1G50750, CYCJ18, AT3G53190, AT5G18640, AT3G18190, AT5G45540, AT4G29780, AT5G01870, SWEET9, MYB52, AT1G61830, AT5G19940, AT3G57400, AT5G62560, IAA9, AT3G18930, PIN1, AT3G17070, TRM10, MNP, AT3G24517, TBL27,
AT2G07360, AT1G20750, AT1G32120, ATE1, AT1G62420, AT1G30475, AT3G61280, AT4G36130, AT5G40460, AT5G06270, AT2G36690, AT2G03640, MIR169c, MIF3, AT1G19210, AT1G16480, SCE1, CAB1, GATA9, RLP57, AT4G15690, AT4G15075, AT2G47485, RAP2.10, AT2G19850,
PI4K GAMMA 4, WES1, FAR5, AT1G54200, AT3G53950, TOPII, SOM, AT2G32750, LEW3, AT2G23440, AT3G52830, AT3G24670, AT5G39570, AT4G04690, AT1G52660, SRF5, ORP4C, UBQ1, ABCC4, AT5G35020, CalS7, AT1G73810, AT4G10320, AT5G40800, XTH13,
AT3G18779, GPAT6, AT2G42560, AT3G06750, AT1G07728, AT5G61890, BGAL14, TTN5, EIF2, AT5G17570, AT1G61540, AT4G21903, AT1G36105, AT3G15040, AT5G62570, CKL2, ATG8D, AT4G08460, AT2G17160, emb1211, AT5G01200, AT5G13210, AT4G14610, TOC75-IV, AT4G08895,
SNRK2.7, AT3G13662, NUP1, AT1G08315, AT4G25310, RGP2, AT4G36170, AT4G09430, AT5G56350, AT3G58180, AT3G53140, SIGF, AT3G59980, CPK18, AT5G06800, AT3G60238, SMC6A, UBP21, AT1G30016, LAC2, AT1G68700, XTH9, FRO5, WRKY57, WRKY12,
AT1G05020, PUX5, AT5G38212, AT1G19830, scpl38, CYP709B3, CYCD3;2, AT1G66940, GALS1, AT1G56500, GRF11, AT2G43450, HSL2, AT1G78172, PTF1, AT5G59330, AT2G01610, AT1G23340, FBP, ECIP1, AT5G04860, AT5G12920, AGL12, AT5G05050, AT2G27680,
MAP65-7, AT5G35732, AT2G41710, AT3G08840, AT1G04500, AT2G09860, AT3G48745, LOX3, GOS12, AT3G13990, AT2G19880, RGF3, AT1G09730, PPDK, CLE4, AT5G40590, CYP77A9, AT2G37880, AT1G04850, HPL1, AT1G56640, XTH31, AT3G53470, AT3G58760, SDP6,
AGL21, WOX11, ATL9, NAC067, EXL5, AT1G74470, AT1G52211, AT5G51110, AT1G55790, CRF2, AT5G37530, AT1G53290, AT5G42620, BGLU44, AT1G11040, AT3G09870, AT2G41890, CYCB3;1, AT5G61680, MIR417, AT5G28642, NAC061, CPA, AT1G30340, AT1G70780,
NRT2.2, AT1G54385, AT3G61690, AT2G16990, AT1G30190, AT2G24130, AT5G10150, JAG, ICL, AT3G12420, AT4G08570, PnsB1, AT2G32130, SNRK2.2, RR13, AT4G14200, AT5G45605, GLK2, AT2G36950, AT1G06980, RAPTOR1, HVA22K, ATS3, EXLB1, AT1G27550,
AT4G19800, AT5G34810, CCT, SHV3, BOR1, AT5G03120, MAPKKK18, AT4G18250, BGLU47, AT2G18860, AT5G56310, AT1G48190, AT1G28400, AT5G37442, RTFL18, AT1G33350, POR C, AT1G44830, AT3G46310, CPT, AT5G23027, AT3G62890, AT3G21460, AT4G40040, GT18,
MIR408, AT1G72230, PME38, AT5G52390, ARF11, AT4G21910, CLC-C, AL1, AT3G44970, AT5G61090, AT1G12667, AT2G33280, AT3G11460, AT3G24450, AT4G11642, SDG2, SGP2, AT3G22072, AT1G23500, SUMO3, 5PTASE13, PFA-DSP1, RAPTOR2, GH9A3, AT1G69760,
PLIM2b, MYB16, AT3G49190, AT2G04845, PGSIP7, AT4G09130, AT3G52500, RCK, WRKY48, AT3G05602, AT2G18969, AT3G18360, BAG7, AT4G02940, AT1G22490, EMB2421, AT1G78070, AT4G07932, AT1G49460, AT4G29281, LHCB4.1, AT1G80500, AT1G15240, AT4G22960, PUM4,
NF-YB12, MYB73, AT1G72250, TPPF, AT2G23060, AT5G28000, BAT1, AT5G04690, AT3G15090, AT3G55700, AT1G20940, AT5G55040, AT2G26920, AT1G22160, SSL4, GH9B13, AT3G21900, AT5G19170, AT2G20480, AT1G33760, ERF4, ILR1, CDG1, AT1G34160, MAKR1,
AT3G60520, EDA40, AT1G03180, AT5G13200, AT1G07450, AT5G07730, AT1G21528, emb1345, LBD39, ROPGEF14, AT1G31690, AT3G59890, AT3G22160, AT1G21530, AT5G27730, AT4G39750, SPPL4, AT1G62500, DABB1, TPP, AT3G15970, AT3G15890, PP2C52, PIP5K9, AT1G78910,
AT5G02230, MCT1, MTPB1, AT1G54520, PnsL2, AT3G17160, AT4G18380, AT2G25790, AT4G16748, AT1G47350, AT3G19274, BGLU28, AT2G30060, ZIP2, MAC3A, CYP81D1, AT3G32980, AT1G22910, AT3G50120, AT3G21140, KNAT5, AT2G24580, AT3G24190, AT3G61320, PUB39,
PUX3, PUCHI, AT3G19895, AT3G23955, AT1G72240, BBM, AT3G32050, AT1G54880, AT5G21080, AT2G32235, UVR8, AT5G14890, AT1G64490, AT2G36540, AT5G01750, RPS4, ACT12, AFH1, AT4G22190, THA1, AT3G63240, AT1G14260, HDG9, AT2G24440, AT1G29740,
mtHsc70-1, AT1G26773, AT3G18020, AT4G22630, AT2G45840, AT1G67410, HERK2, GAF1, AT1G52942, OBP4, STT3B, SAG12, HK2, AT3G21910, ACT8, SKS6, PD1, AT1G36050, IDL2, AT1G69140, AT3G25660, AT5G50060, AT3G05220, ERF11, AT2G25480,
PFD3, AT3G62820, AT1G76830, AT2G40250, AT4G00750, AT3G23633, AT4G03490, AT5G18840, COL4, AT1G51810, MAT3, AT5G25550, NAC090, ABCC2, PUM12, AT3G54804, KAC1, DREB2B, HCD1, AT1G52140, GH9B8, AT1G71870, GH9B7, AT1G76360, AT1G51270,
ESR1, AT2G22590, AT5G41800, MIR172d, ACS8, PHS1, AGL44, AT2G01023, AT4G27220, AT5G11340, AT1G31355, SHV2, AT3G07270, AT1G15610, AT5G04500, AT5G55507, AT2G26470, AGL8, AT4G38100, AT3G11130, AT1G22690, AT1G43895, AT1G29090, AT1G78400, AT1G64065,
MEMB11, AT2G24240, AT2G30000, KCO5, AT4G36610, AFB5, iqd15, RBL, AT4G09644, AT1G47530, AT3G28915, CXE18, PDF2.1, AT5G40640, AFB3, AT3G05270, AT1G07270, MCM6, AT5G59350, NUDT22, RALFL34, AT3G60965, CYP71B28, TEL1, AT1G01130,
AT3G49070, AT5G40920, SCAR4, AT2G28780, AT3G21470, AT1G22800, AT5G06610, WAKL10, EXT3, NCED3, AT1G01305, BXL2, SHT, AT5G61670, AT5G17980, AT1G29000, AHL22, AT1G33290, HA2, AT1G18120, AT5G13548, AT4G34950, AT4G29240, AT4G15740, ABCB2,
AT5G12410, AT5G35460, AT5G41550, NHX6, ATMAP65-6, AT2G19650, EDA6, MYB108, AT5G02385, IPT8, AT1G78830, AT1G61750, AT5G14035, AT1G24530, CRK33, AT1G16700, AT5G50860, GER2, AT3G19035, AT1G11950, PHT1;3, PTAC12, AT2G34540, AT2G45750, AT5G63087,
AT2G45315, CuAO1, AT1G06790, AT5G02060, MIZ1, EBF2, AT1G60520, HA11, AT1G78820, AT4G39700, AT4G22505, AT5G33439, AT1G11780, BCA3, AT5G07430, AT4G15960, AT3G22410, TUB4, AT1G48325, AT1G06100, AT2G44210, AT4G06700, AT5G63350, AT3G61826, AT5G10350,
AT4G30650, CAT6, PLL4, AT5G21100, LAC17, GSTL3, AT1G08440, AT5G54150, AT4G16165, AT3G62735, AT3G20975, AT2G15260, AT2G41810, AT2G35945, AT5G66650, SYTB, FLP, AT3G12840, RUS2, AT3G29760, CYP71B6, AT4G31740, SWEET11, AT1G75570, AT3G13590,
AT3G07690, AT2G46890, AT3G46070, AT4G31320, AT1G01150, AT5G53620, RABG3E, AT4G31360, AT3G25870, AT4G19220, CHX10, AT5G01380, ADS2, AT3G27270, AT3G13433, GLTP3, CPK29, AT2G23160, AT3G57800, AT5G49580, UTR5, AT3G29050, ALD1, AT1G63430, TPS8,
AT1G20520, AT3G47630, AT4G37180, AT1G21000, AT1G71200, PAP1, AT1G11150, ASG4, AT5G61470, AT1G76980, AT4G07943, PCK2, UVR3, AGL20, BR6OX2, RHL41, AT4G01280, AT2G25130, AT2G43880, CUC3, AT5G60260, AT5G05020, WRKY55, PERK2, AT2G37440,
AT1G52315, TIR1, AT1G61090, AT4G26190, AT2G39490, DAD1, KCS6, AT3G21570, ftsh3, AT5G56190, AT2G20790, AT4G10650, CAMBP25, MAP70-3, AT3G18530, AT5G03350, AT3G01311, AT2G43860, AT3G57700, AT5G47590, AT3G10910, AT5G03620, AT3G10300, AT4G25800, AT5G16960,
AT4G19430, AGL66, RR24, AT4G03823, CLE11, AT4G12423, EMB2773, AT4G28811, AO1, ABCB16, AT5G36160, AT4G14251, AT5G11350, CDC45, AT3G06470, AT3G20220, AT5G51890, AT1G30350, AT2G28960, CRF6, AT1G35550, AT2G43890, AT4G38860, AT3G57580, PLL5,
AT1G25460, BRG1, RAP2.7, AT4G37250, AT3G05610, GPX8, AT5G62900, EXPA17, AT1G03010, OFP1, AT3G08505, ACA7, HSF1, AT4G14740, ILA, AT5G60080, AT5G50360, AT2G21220, AT4G31875, LECRKA4.1, AT1G13230, AT5G64640, RWA1, AT2G38390, AT2G06045,
AT5G01720, AT4G35810, FBH4, AT4G02170, AT4G02820, EMB2423, AT5G19750, GAE5, GRF8, BT4, ABI3, AT5G67350, FSD1, AT5G24210, AT5G17190, AT4G18670, XTH14, AT2G47830, CYP79F1, AT3G20300, AT3G44840, MLO3, AT1G02960, DiT2.2, AT1G33660,
AT2G05820, AT1G20795, AT1G27900, AT3G47400, TFIIB, AT2G32645, AT1G61050, AT5G58900, AT4G35690, AT2G34150, AT4G16008, TAR1, AT5G66817, AT1G51410, AT2G33780, PAT2, AT2G28660, UNE9, AT1G29680, ATARCA, AT5G29380, SCPL7, AT1G53635, iqd33, AT4G28160,
HB-8, AT3G60420, ABCB21, MYB9, AT5G55132, AT2G42450, AT3G57940, ATKDSA2, AT2G42750, AT4G26675, ATLP-1, AT3G30416, AT4G24060, AT3G01516, CYP72C1, AT2G16592, AT1G11920, CRR42, AT1G04680, ABR1, AT1G20530, AT3G01490, AT3G13594, AT1G35537, KAT2,
AT1G31030, AT4G23271, AT5G41460, MYB70, BCAT-1, SIP2, EXPA14, AT4G06637, AT2G33220, AT1G47783, BGLU40, AT1G59453, TUF, CNX1, AT4G39290, AT1G23710, AT4G34170, RAV1, PI-4KBETA1, GA2OX2, Tic20-I, AT3G26700, AT4G19780, AT3G01300, AT3G25640,
KAN2, A/N-InvB, AT3G50940, AT1G19740, LACS1, AT3G45220, AT1G62950, AT4G36590, AT1G60320, AT2G38820, AT5G27920, PRX52, MIOX5, UGT84A2, AT2G19210, MIR156d, AT1G50020, 5PTASE11, KCO2, AT4G01505, GAD, AT3G57460, GDH1, AT1G63410, AT5G22020,
SCAMP3, AT1G16515, ROPGEF9, CAF2, PIP2;5, AT3G47940, AT4G16770, IAA7, AT2G03240, ERF38, AT4G28840, UMAMIT34, AT2G19803, AT2G25730, AT2G33850, NAC3, SFR6, AT5G27220, AT3G24710, OTP81, AT5G44380, PBRP, AT3G01830, CENP-C, AT1G49450,
GATA2, AT1G76210, AT5G01050, AT1G75370, AT4G34750, WRKY53, NIK3, DCP5-L, AT5G61560, CYP83B1, NCED4, BBX13, AT2G41231, AT5G10980, AT5G66820, AT1G51160, AT4G17200, AT3G13980, PID, AT5G41280, CJD1, AT3G09930, AT4G01865, AT5G19050, AT5G37170,
AGL42, ADS1, AT4G34360, AT4G29310, AT4G35270, AT1G45230, AT4G22240, AT3G56880, AT1G07280, WAVH2, AT5G18370, AT4G36750, AT2G31010, AT2G32380, AT2G27240, AT4G12490, AT5G44470, APRR2, AT2G45040, AT1G63100, AT5G14130, AT5G52010, CRR4, RE2, AT1G29660,
AT2G36090, BOP2, AT5G18740, AT1G62730, AT3G62950, AT1G78780, AT4G33960, AT1G79390, MLP31, HSP17.4, AT3G26010, AT5G23989, AT3G42570, P4H13, PRA1.B3, TSB1, CW14, AT4G27652, AT2G06570, AT1G70209, AT1G19115, OZF2, AT4G36820, CBSX5, AT4G32950,
AT3G61870, AT1G16510, AT5G26690, AT3G57620, KLCR2, CHLM, SWEET16, AT4G02340, ERO2, Nek7, AT4G39270, GPDHC1, HB17, AT2G27830, OPT3, PAP16, PAI2, TRM28, AT2G36550, AT5G47180, PSBO2, CALS5, FHIT, WRKY4, RLM1,
AT1G21550, AT2G34610, AT5G25820, AT5G45650, AUF1, GER3, AT3G53270, EML3, AT3G17261, IRX14-L, GTR1, RALFL3, PR5, AT1G56085, AT1G77330, AT5G40000, AT1G19290, BIN2, AT2G02835, AT3G20610, AT1G72340, AT5G57060, HA3, CDS5, AT2G41000,
AT3G21050, AT4G06571, SVR1, AT2G14980, AT5G09780, IP5PII, AT1G67700, AT3G25013, MIR398b, AT1G49550, LCR38, HB33, AT5G57170, MAPKKK5, AT4G39280, ZF1, AT2G22335, SEP3, DRP5A, WRKY31, AT3G50420, EOL2, TIM17-2, AT1G14345, GPAT1,
AAP1, KCS12, AT4G00300, AT4G29200, AT1G72810, TTR1, AT3G12470, MBD5, EXPB6, AT1G56710, AT1G10280
